# primary ciliary dyskinesia 19

Organism: Homo sapiens
Source: GenCC gene-disease validity submissions

Genes (1):
- DNAAF11 (dynein axonemal assembly factor 11): strong (autosomal recessive, Ambry Genetics); definitive (autosomal recessive, Ambry Genetics); definitive (autosomal recessive, ClinGen) PMID:23122589 PMID:23527195; strong (autosomal recessive, Labcorp Genetics (formerly Invitae)) PMID:23122589; 2 more

Identifier: MONDO:0013979
